tRNA (guanosine-2'-O-)-methyltransferase activity (GO:0009020)
Homo sapiens, miEAA, GO Annotations indirect mature

microRNAs (4):
hsa-miR-92a-3p, hsa-miR-1-3p, hsa-miR-124-3p, hsa-miR-30c-1-3p
